Organism: Homo sapiens
Source: miEAA, NPInter mature

microRNAs (1):
hsa-miR-335-3p

microRNA set: THAP5P1
